# Depression (part 2 of 2)

Organism: Homo sapiens
Source: Human Phenotype Ontology gene annotations

Frequently experiencing feelings of being down, miserable, and/or hopeless; struggling to recover from these moods; having a pessimistic outlook on the future; feeling a pervasive sense of shame; having a low self-worth; experiencing thoughts of suicide and engaging in suicidal behavior.

Genes with this phenotype in their diseases, continued:
- TOR1A (torsin family 1 member A): early-onset generalized limb-onset dystonia (OMIM:128100); Myoclonus-dystonia syndrome (ORPHA:36899, frequent)
- KRAS: Lynch syndrome (ORPHA:144, frequent)
- CRIPTO: Midline interhemispheric variant of holoprosencephaly (ORPHA:93926, frequent); Lobar holoprosencephaly (ORPHA:93924, frequent); Alobar holoprosencephaly (ORPHA:93925, frequent); 1 more
- MT-CO2: MELAS (ORPHA:550, frequent)
- ATXN3: late-onset Parkinson disease (OMIM:168600)
- AMACR: Congenital bile acid synthesis defect type 4 (ORPHA:79095, occasional); alpha-methylacyl-CoA racemase deficiency (OMIM:614307, 1/1)
- UQCRC1: parkinsonism with polyneuropathy (OMIM:619279, 2/5)
- VCP (valosin containing protein): Frontotemporal dementia with motor neuron disease (ORPHA:275872, frequent); Adult-onset distal myopathy due to VCP mutation (ORPHA:329478, occasional); Amyotrophic lateral sclerosis (ORPHA:803, frequent); 2 more
- POLD1: Familial colorectal cancer Type X (ORPHA:440437, frequent)
- ALAD: Porphyria due to ALA dehydratase deficiency (ORPHA:100924, occasional)
- P2RY11: Narcolepsy type 1 (ORPHA:2073, occasional)
- NR4A2: Autosomal dominant dopa-responsive dystonia (ORPHA:98808, frequent); late-onset Parkinson disease (OMIM:168600)
- TARDBP: Frontotemporal dementia with motor neuron disease (ORPHA:275872, frequent); Amyotrophic lateral sclerosis (ORPHA:803, frequent)
- ZFX: intellectual developmental disorder, X-linked, syndromic 37 (OMIM:301118, 1/18)
- DNAJC6: Young-onset Parkinson disease (ORPHA:2828, frequent)
- JRK: Childhood absence epilepsy (ORPHA:64280, occasional)
- PSEN1: Progressive non-fluent aphasia (ORPHA:100070, frequent)
- WDPCP: Bardet-Biedl syndrome (ORPHA:110, frequent)
- ITPR1: aniridia-cerebellar ataxia-intellectual disability syndrome (OMIM:206700, 1/1)
- THOC2: X-linked intellectual disability-short stature-overweight syndrome (ORPHA:457240, occasional); intellectual developmental disorder, X-linked, syndromic, Kumar type (OMIM:300957, 2/38)
- TNFAIP3: Systemic lupus erythematosus (ORPHA:536, occasional)
- SPAST: hereditary spastic paraplegia 4 (OMIM:182601)
- SNCA (synuclein alpha): Young-onset Parkinson disease (ORPHA:2828, frequent); Hereditary late-onset Parkinson disease (ORPHA:411602, occasional); autosomal dominant Parkinson disease 1 (OMIM:168601)
- MAMLD1: Non-syndromic posterior hypospadias (ORPHA:95706, occasional)
- IRAK1 (interleukin 1 receptor associated kinase 1): Systemic lupus erythematosus (ORPHA:536, occasional)
- COASY: neurodegeneration with brain iron accumulation 6 (OMIM:615643)
- SEMA4A: Familial colorectal cancer Type X (ORPHA:440437, frequent)
- MT-TN: Mitochondrial DNA-related progressive external ophthalmoplegia (ORPHA:663, occasional)
- NHLRC1: Lafora disease (ORPHA:501, frequent)
- CABP4 (calcium binding protein 4): Sleep-related hypermotor epilepsy (ORPHA:98784, occasional)
- SLC6A4: obsessive-compulsive disorder (OMIM:164230)
- CHD7: Normosmic congenital hypogonadotropic hypogonadism (ORPHA:432, frequent)
- SLC20A2: basal ganglia calcification, idiopathic, 1 (OMIM:213600)
- HIRA: 22q11.2 deletion syndrome (ORPHA:567, occasional)
- GPR101: Acromegaly (ORPHA:963, frequent)
- CHMP2B: Amyotrophic lateral sclerosis (ORPHA:803, frequent); Progressive non-fluent aphasia (ORPHA:100070, frequent)
- PER2: advanced sleep phase syndrome 1 (OMIM:604348)
- PLCH1 (phospholipase C eta 1): Alobar holoprosencephaly (ORPHA:93925, frequent)
- ZIC2: Midline interhemispheric variant of holoprosencephaly (ORPHA:93926, frequent); Lobar holoprosencephaly (ORPHA:93924, frequent); Alobar holoprosencephaly (ORPHA:93925, frequent); 1 more
- FMO3: severe primary trimethylaminuria (OMIM:602079); Severe primary trimethylaminuria (ORPHA:468726, occasional)
- IDUA: Hurler syndrome (ORPHA:93473, frequent)
- BLK: Systemic lupus erythematosus (ORPHA:536, occasional)
- ARSA: Metachromatic leukodystrophy, adult form (ORPHA:309271, occasional)
- TBX1: 22q11.2 deletion syndrome (ORPHA:567, occasional)
- TOP3A: Autosomal recessive progressive external ophthalmoplegia (ORPHA:254886, occasional)
- MT-TW: MELAS (ORPHA:550, frequent)
- MT-CO1 (mitochondrially encoded cytochrome c oxidase I): MELAS (ORPHA:550, frequent)
- MT-TT: late-onset Parkinson disease (OMIM:168600)
- DNMT1: Autosomal dominant cerebellar ataxia-deafness-narcolepsy syndrome (ORPHA:314404, occasional); autosomal dominant cerebellar ataxia, deafness and narcolepsy (OMIM:604121, 3/4)
- CST3: autosomal dominant adult-onset leukodystrophy without amyloid angiopathy (OMIM:621214, 3/3)
- PLP1: Pelizaeus-Merzbacher spectrum disorder (OMIM:312080, 1/1)
- USH1G: Usher syndrome type 1 (ORPHA:231169, occasional)
- FOXH1: Midline interhemispheric variant of holoprosencephaly (ORPHA:93926, frequent); Lobar holoprosencephaly (ORPHA:93924, frequent); Alobar holoprosencephaly (ORPHA:93925, frequent); 1 more
- BBS10: Bardet-Biedl syndrome (ORPHA:110, frequent)
- MT-TL1: MELAS (ORPHA:550, frequent); Mitochondrial DNA-related progressive external ophthalmoplegia (ORPHA:663, occasional)
- TRANK1: Kleine-Levin syndrome (ORPHA:33543, frequent)
- PER3: advanced sleep phase syndrome 3 (OMIM:616882, 3/3)
- SIX3 (SIX homeobox 3): Midline interhemispheric variant of holoprosencephaly (ORPHA:93926, frequent); Lobar holoprosencephaly (ORPHA:93924, frequent); Alobar holoprosencephaly (ORPHA:93925, frequent); 1 more
- KDM6B: neurodevelopmental disorder with coarse facies and mild distal skeletal abnormalities (OMIM:618505, 1/27)
- ATXN2: Amyotrophic lateral sclerosis (ORPHA:803, frequent); late-onset Parkinson disease (OMIM:168600)
- DLL1: Midline interhemispheric variant of holoprosencephaly (ORPHA:93926, frequent); Lobar holoprosencephaly (ORPHA:93924, frequent); Alobar holoprosencephaly (ORPHA:93925, frequent); 1 more
- PTPN22: Giant cell arteritis (ORPHA:397, frequent); Systemic lupus erythematosus (ORPHA:536, occasional)
- COQ2: Multiple system atrophy, parkinsonian type (ORPHA:98933, frequent); Multiple system atrophy, cerebellar type (ORPHA:227510, frequent)
- ARSG: Usher syndrome type 3 (ORPHA:231183, occasional)
- SPTBN1: developmental delay, impaired speech, and behavioral abnormalities (OMIM:619475, 2/29)
- BBS7: Bardet-Biedl syndrome (ORPHA:110, frequent)
- GUK1: mitochondrial DNA depletion syndrome-21 (OMIM:621071, 2/4)
- GLI2: Midline interhemispheric variant of holoprosencephaly (ORPHA:93926, frequent); Lobar holoprosencephaly (ORPHA:93924, frequent); Alobar holoprosencephaly (ORPHA:93925, frequent); 1 more
- UBE2L3: Systemic lupus erythematosus (ORPHA:536, occasional)
- FXN: Friedreich ataxia (ORPHA:95, occasional)
- JPH3: Huntington disease-like 2 (OMIM:606438)
- GBA1: Gaucher disease type III (OMIM:231000); Gaucher disease type 1 (ORPHA:77259, occasional); Hereditary late-onset Parkinson disease (ORPHA:411602, occasional); 1 more
- VPS13A: Choreoacanthocytosis (ORPHA:2388, occasional); VPS13A-related neurodegenerative disease (OMIM:200150, 1/2)
- PROK2: Normosmic congenital hypogonadotropic hypogonadism (ORPHA:432, frequent)
- CEACAM6: Cystic fibrosis (ORPHA:586, occasional)
- DCTN1: Perry syndrome (ORPHA:178509, very frequent); Amyotrophic lateral sclerosis (ORPHA:803, frequent); Perry syndrome (OMIM:168605, 2/6)
- SLC11A1: Cystic fibrosis (ORPHA:586, occasional)
- FIG4: Amyotrophic lateral sclerosis (ORPHA:803, frequent)
- C19orf12: neurodegeneration with brain iron accumulation 4 (OMIM:614298)
- SLC2A3: Huntington disease (ORPHA:399, frequent)
- RPS6KA3 (ribosomal protein S6 kinase A3): Symptomatic form of Coffin-Lowry syndrome in female carriers (ORPHA:276630, occasional)
- MOG: Narcolepsy type 1 (ORPHA:2073, occasional)
- ATP13A2: CLN12 disease (ORPHA:314632, very rare)
- MT-ND5: MELAS (ORPHA:550, frequent)
- CHEK2: Familial colorectal cancer Type X (ORPHA:440437, frequent)
- ABCB7 (ATP binding cassette subfamily B member 7): X-linked sideroblastic anemia with ataxia (OMIM:301310, 1/1); X-linked sideroblastic anemia and spinocerebellar ataxia (ORPHA:2802, very rare)
- MT-ND6: MELAS (ORPHA:550, frequent)
- HFE: Cystic fibrosis (ORPHA:586, occasional)
- EDNRA: Cystic fibrosis (ORPHA:586, occasional)
- STX16: Pseudohypoparathyroidism type 1B (ORPHA:94089, occasional)
- HLA-DQA1: celiac disease (OMIM:212750)
- BCR (BCR activator of RhoGEF and GTPase): Distal 22q11.2 microdeletion syndrome (ORPHA:261330, occasional)
- CFTR: Cystic fibrosis (ORPHA:586, occasional)
- NEK1: Amyotrophic lateral sclerosis (ORPHA:803, frequent)
- FUS: Frontotemporal dementia with motor neuron disease (ORPHA:275872, frequent); Amyotrophic lateral sclerosis (ORPHA:803, frequent)
- GABRB3: Childhood absence epilepsy (ORPHA:64280, occasional)
- ATP1A3: dystonia 12 (OMIM:128235); Rapid-onset dystonia-parkinsonism (ORPHA:71517, occasional)
- TACR3: Normosmic congenital hypogonadotropic hypogonadism (ORPHA:432, frequent)
- BCS1L: mitochondrial complex III deficiency nuclear type 1 (OMIM:124000)
- CTLA4: Systemic lupus erythematosus (ORPHA:536, occasional)
- GPR35 (G protein-coupled receptor 35): Primary sclerosing cholangitis (ORPHA:171, occasional)
- GNA11: Autosomal dominant hypocalcemia (ORPHA:428, very frequent)
- PRKACA: pigmented nodular adrenocortical disease, primary, 4 (OMIM:615830)
- KCNT1: autosomal dominant nocturnal frontal lobe epilepsy 5 (OMIM:615005); Sleep-related hypermotor epilepsy (ORPHA:98784, occasional)
- CR2: Systemic lupus erythematosus (ORPHA:536, occasional)
- GSTM3: Cystic fibrosis (ORPHA:586, occasional)
- PDZD7: Usher syndrome type 2 (ORPHA:231178, occasional)
- SCAPER: Bardet-Biedl syndrome (ORPHA:110, frequent)
- DNA2 (DNA replication helicase/nuclease 2): DNA2-related mitochondrial DNA deletion syndrome (ORPHA:352470, frequent); mitochondrial DNA deletion syndrome with progressive myopathy (OMIM:615156, 1/4)
- MT-TH: MELAS (ORPHA:550, frequent)
- RREB1: 22q11.2 deletion syndrome (ORPHA:567, occasional)
- MST1: Primary sclerosing cholangitis (ORPHA:171, occasional)
- PTRHD1: neurodevelopmental disorder with early-onset parkinsonism and behavioral abnormalities (OMIM:620747, 1/4)
- CHCHD10: Frontotemporal dementia with motor neuron disease (ORPHA:275872, frequent); Amyotrophic lateral sclerosis (ORPHA:803, frequent)
- VPS37D: Williams syndrome (ORPHA:904, very frequent)
- BBS9: Bardet-Biedl syndrome (ORPHA:110, frequent)
- GCH1: Autosomal dominant dopa-responsive dystonia (ORPHA:98808, frequent)
- GAS1: Midline interhemispheric variant of holoprosencephaly (ORPHA:93926, frequent); Lobar holoprosencephaly (ORPHA:93924, frequent); Alobar holoprosencephaly (ORPHA:93925, frequent); 1 more
- MKKS: Bardet-Biedl syndrome (ORPHA:110, frequent)
- ATXN10: Spinocerebellar ataxia type 10 (ORPHA:98761, occasional); spinocerebellar ataxia type 10 (OMIM:603516)
- FCGR2B: Systemic lupus erythematosus (ORPHA:536, occasional)
- CASR: Autosomal dominant hypocalcemia (ORPHA:428, very frequent)
- HMOX1: Cystic fibrosis (ORPHA:586, occasional)
- GSN: AGel amyloidosis (ORPHA:85448, very rare)
- AP1G1 (adaptor related protein complex 1 subunit gamma 1): Usmani-Riazuddin syndrome, autosomal dominant (OMIM:619467, 1/8)
- EHMT1: Kleefstra syndrome 1 (OMIM:610253, 9/104); Kleefstra syndrome due to 9q34 microdeletion (ORPHA:96147, occasional)
- HS6ST1 (heparan sulfate 6-O-sulfotransferase 1): Normosmic congenital hypogonadotropic hypogonadism (ORPHA:432, frequent)
- GP1BB: 22q11.2 deletion syndrome (ORPHA:567, occasional)
- DGUOK: Adult-onset multiple mitochondrial DNA deletion syndrome due to DGUOK deficiency (ORPHA:329314, occasional)
- CLRN1: Usher syndrome type 3 (ORPHA:231183, occasional)
- KIAA0319L: Systemic lupus erythematosus (ORPHA:536, occasional)
- CDH23: Cushing disease (ORPHA:96253, occasional); Usher syndrome type 1 (ORPHA:231169, occasional)
- PMS2 (PMS1 homolog 2, mismatch repair system component): Lynch syndrome (ORPHA:144, frequent)
- PDGFRB: basal ganglia calcification, idiopathic, 4 (OMIM:615007); basal ganglia calcification, idiopathic, 1 (OMIM:213600); skeletal overgrowth-craniofacial dysmorphism-hyperelastic skin-white matter lesions syndrome (OMIM:616592, 1/2)
- CACNA1H: Childhood absence epilepsy (ORPHA:64280, occasional)
- TNIP1: Systemic lupus erythematosus (ORPHA:536, occasional)
- VAPB: Amyotrophic lateral sclerosis (ORPHA:803, frequent)
- OTC: Ornithine transcarbamylase deficiency (ORPHA:664, occasional)
- CDKN2B (cyclin dependent kinase inhibitor 2B): Multiple endocrine neoplasia type 1 (ORPHA:652, occasional)
- STUB1: spinocerebellar ataxia 48 (OMIM:618093, 8/8)
- PFN1: Amyotrophic lateral sclerosis (ORPHA:803, frequent)
- GPRC5B (G protein-coupled receptor class C group 5 member B): megalencephalic leukoencephalopathy with subcortical cysts 3 (OMIM:620447, 1/3)
- TTC19 (tetratricopeptide repeat domain 19): mitochondrial complex III deficiency nuclear type 2 (OMIM:615157)
- SMC1A: Semilobar holoprosencephaly (ORPHA:220386, frequent)
- FGF8: Midline interhemispheric variant of holoprosencephaly (ORPHA:93926, frequent); Lobar holoprosencephaly (ORPHA:93924, frequent); Alobar holoprosencephaly (ORPHA:93925, frequent); 2 more
- FGF17: Normosmic congenital hypogonadotropic hypogonadism (ORPHA:432, frequent)
- NOTCH3: CADASIL (ORPHA:136, occasional)
- ATRX: X-linked alpha-thalassemia-intellectual disability syndrome (ORPHA:847, occasional); Cushing disease (ORPHA:96253, occasional)
- PROKR2: Normosmic congenital hypogonadotropic hypogonadism (ORPHA:432, frequent)
- PXK (PX domain containing serine/threonine kinase like): Systemic lupus erythematosus (ORPHA:536, occasional)
- TBK1: Frontotemporal dementia with motor neuron disease (ORPHA:275872, frequent); Amyotrophic lateral sclerosis (ORPHA:803, frequent)
- DUSP6: Normosmic congenital hypogonadotropic hypogonadism (ORPHA:432, frequent)
- TPH2: major depressive disorder (OMIM:608516); attention deficit-hyperactivity disorder, susceptibility to, 7 (OMIM:613003, 1/2)
- RFC2: Williams syndrome (ORPHA:904, very frequent)
- PDCD1 (programmed cell death 1): Systemic lupus erythematosus (ORPHA:536, occasional)
- DNAJC13: Hereditary late-onset Parkinson disease (ORPHA:411602, occasional)
- FKBP5: major depressive disorder (OMIM:608516)
- TWNK: sensory ataxic neuropathy, dysarthria, and ophthalmoparesis (OMIM:607459, 1/7); Autosomal dominant progressive external ophthalmoplegia (ORPHA:254892, occasional); progressive external ophthalmoplegia with mitochondrial DNA deletions, autosomal dominant 3 (OMIM:609286); 1 more
- MAPT: Progressive supranuclear palsy-predominant parkinsonism syndrome (ORPHA:240085, frequent); Progressive non-fluent aphasia (ORPHA:100070, frequent); late-onset Parkinson disease (OMIM:168600)
- TTC8 (tetratricopeptide repeat domain 8): Bardet-Biedl syndrome (ORPHA:110, frequent)
- TSHB: Isolated thyroid-stimulating hormone deficiency (ORPHA:90674, very rare)
- MAU2: Cornelia de Lange syndrome 7 (OMIM:621570, 1/1)
- HTRA2: Young-onset Parkinson disease (ORPHA:2828, frequent)
- ANXA11: Amyotrophic lateral sclerosis (ORPHA:803, frequent)
- STIL (STIL centriolar assembly protein): Midline interhemispheric variant of holoprosencephaly (ORPHA:93926, frequent); Lobar holoprosencephaly (ORPHA:93924, frequent); Alobar holoprosencephaly (ORPHA:93925, frequent); 1 more
- CTSH: Narcolepsy type 1 (ORPHA:2073, occasional)
- HNRNPA1 (heterogeneous nuclear ribonucleoprotein A1): Amyotrophic lateral sclerosis (ORPHA:803, frequent)
- SCARB2: Gaucher disease type 1 (ORPHA:77259, occasional)
- PRKAR1A: pigmented nodular adrenocortical disease, primary, 1 (OMIM:610489)
- LAMP2: Danon disease (ORPHA:34587, occasional)
- GLT8D1: Amyotrophic lateral sclerosis (ORPHA:803, frequent)
- ADA2: Sneddon syndrome (ORPHA:820, occasional)
- POLG2: mitochondrial dna depletion syndrome 16B (neuroophthalmic type) (OMIM:619425, 1/1); Autosomal dominant progressive external ophthalmoplegia (ORPHA:254892, occasional)
- MECP2: Systemic lupus erythematosus (ORPHA:536, occasional); intellectual developmental disorder, X-linked, syndromic, Lubs type (OMIM:300260)
- GRIN2A: Landau-Kleffner syndrome (ORPHA:98818, occasional); Self-limited epilepsy with centrotemporal spikes (ORPHA:1945, occasional)
- MATR3: Amyotrophic lateral sclerosis (ORPHA:803, frequent)
- CDON: Midline interhemispheric variant of holoprosencephaly (ORPHA:93926, frequent); Lobar holoprosencephaly (ORPHA:93924, frequent); Alobar holoprosencephaly (ORPHA:93925, frequent); 1 more
- TBP (TATA-box binding protein): spinocerebellar ataxia type 17 (OMIM:607136); late-onset Parkinson disease (OMIM:168600)
- ANG: Amyotrophic lateral sclerosis (ORPHA:803, frequent)
- CLCN4: intellectual disability, X-linked 49 (OMIM:300114); CLCN4-related X-linked intellectual disability syndrome (ORPHA:485350, occasional)
- ETS1: Systemic lupus erythematosus (ORPHA:536, occasional)
- MT-ND1: MELAS (ORPHA:550, frequent)
- EIF4H (eukaryotic translation initiation factor 4H): Williams syndrome (ORPHA:904, very frequent)
- C1R: Periodontal Ehlers-Danlos syndrome (ORPHA:75392, occasional)
- RPS20: Familial colorectal cancer Type X (ORPHA:440437, frequent)
- SQSTM1: Frontotemporal dementia with motor neuron disease (ORPHA:275872, frequent); Amyotrophic lateral sclerosis (ORPHA:803, frequent)
- DEPDC5: Sleep-related hypermotor epilepsy (ORPHA:98784, occasional)
- MYORG: basal ganglia calcification, idiopathic, 1 (OMIM:213600)
- NHLH2: Normosmic congenital hypogonadotropic hypogonadism (ORPHA:432, frequent)
- CSF1R: leukoencephalopathy, diffuse hereditary, with spheroids 1 (OMIM:221820)
- HLA-B: Giant cell arteritis (ORPHA:397, frequent)
- MSH6: Lynch syndrome (ORPHA:144, frequent)
- SLC9A3: Cystic fibrosis (ORPHA:586, occasional)
- KMT2B: Dystonia 28 (ORPHA:589618, occasional)
- FGFR1: Lobar holoprosencephaly (ORPHA:93924, frequent); Normosmic congenital hypogonadotropic hypogonadism (ORPHA:432, frequent); Semilobar holoprosencephaly (ORPHA:220386, frequent)
- SMPD1 (sphingomyelin phosphodiesterase 1): Chronic visceral acid sphingomyelinase deficiency (ORPHA:77293, very rare)
- AR: Non-syndromic posterior hypospadias (ORPHA:95706, occasional); Complete androgen insensitivity syndrome (ORPHA:99429, occasional)
- CHCHD2: Parkinson disease 22, autosomal dominant (OMIM:616710, 1/12)
- SGCE (sarcoglycan epsilon): Myoclonus-dystonia syndrome (ORPHA:36899, frequent); myoclonic dystonia 11 (OMIM:159900, 2/2)
- CD4: Whipple disease (ORPHA:3452, very frequent)
- ARMC5: ACTH-independent macronodular adrenal hyperplasia 2 (OMIM:615954); Cushing syndrome due to bilateral macronodular adrenocortical disease (ORPHA:189427, frequent)
- CPOX (coproporphyrinogen oxidase): hereditary coproporphyria (OMIM:121300)
- GTF2IRD1: Williams syndrome (ORPHA:904, very frequent)
- RAB32: Parkinson disease 26, autosomal dominant, susceptibility to (OMIM:620923, 2/3)
- KCNJ2 (potassium inwardly rectifying channel subfamily J member 2): Andersen-Tawil syndrome (OMIM:170390)
- ATP8B1: Intrahepatic cholestasis of pregnancy (ORPHA:69665, occasional)
- TMEM270 (transmembrane protein 270): Williams syndrome (ORPHA:904, very frequent)
- VPS35: Hereditary late-onset Parkinson disease (ORPHA:411602, occasional)
- MT-TF: MELAS (ORPHA:550, frequent)
- BBS12: Bardet-Biedl syndrome (ORPHA:110, frequent)
- HMBS: acute intermittent porphyria (autosomal dominant) (OMIM:176000); Acute intermittent porphyria (ORPHA:79276, occasional)
- GCLC: Cystic fibrosis (ORPHA:586, occasional)
- CTSA: brain small vessel disease 6 with leukoencephalopathy (OMIM:621394, 1/1)
- COX18: Charcot-Marie-tooth disease axonal type 2MM (OMIM:621488, 1/1)
- JAZF1: Systemic lupus erythematosus (ORPHA:536, occasional)
- STX1A: Williams syndrome (ORPHA:904, very frequent); Cystic fibrosis (ORPHA:586, occasional)
- USH1C: Usher syndrome type 1 (ORPHA:231169, occasional)

Genes in whose patients this phenotype was looked for and not seen (1):
- PPFIA3 (PPFI scaffold protein A3): PPFIA3-related neurodevelopmental disorder (OMIM:621122, 0/6)

Identifier: HP:0000716
Synonyms: Depressive episode; Depressivity
Parent terms: is a Abnormal diminished volition; is a Abnormal emotional state
